Apoptosis of Cochlear Hair Cells (Noise-Induced, Mouse Model)
Homo sapiens, Enrichr library Elsevier Pathway Collection

Set type: genes taking part in a curated pathway
Resource: http://www.transgene.ru/disease-pathways/

Genes (24):
- AIFM1 (apoptosis inducing factor mitochondria associated 1)
- BAD (BCL2 associated agonist of cell death)
- BAK1 (BCL2 antagonist/killer 1)
- DIAPH1 (diaphanous related formin 1)
- DUOX2 (dual oxidase 2)
- ENDOG (endonuclease G)
- EZR (ezrin)
- GSTM1 (glutathione S-transferase mu 1)
- GSTP1 (glutathione S-transferase pi 1)
- GSTT1 (glutathione S-transferase theta 1)
- JAK2 (Janus kinase 2)
- MSN (moesin)
- NOX1 (NADPH oxidase 1)
- NOX3 (NADPH oxidase 3)
- NOX4 (NADPH oxidase 4)
- OGDH (oxoglutarate dehydrogenase)
- RAC1 (Rac family small GTPase 1)
- RDX (radixin)
- RHOA (ras homolog family member A)
- ROCK2 (Rho associated coiled-coil containing protein kinase 2)
- SOD2 (superoxide dismutase 2)
- STAT3 (signal transducer and activator of transcription 3)
- TP53 (tumor protein p53)
- UCP2 (uncoupling protein 2)
